midbrain-hindbrain boundary initiation
Rattus norvegicus, Gene Ontology annotations

The regionalization process that gives rise to the midbrain-hindbrain boundary. The midbrain-hindbrain domain of the embryonic brain is comprised of the mesencephalic vesicle and the first rhombencephalic vesicle at early somitogenesis stages. An organizing center at the boundary patterns the midbrain and hindbrain primordia of the neural plate.

Identifier: GO:0021547
Synonyms: MHB biosynthesis; MHB formation; midbrain-hindbrain boundary biosynthesis; midbrain-hindbrain boundary formation
Parent terms: is a regionalization; is a formation of anatomical boundary; part of neural plate anterior/posterior regionalization; part of midbrain-hindbrain boundary development
Aspect: biological process
Evidence codes: ISO sequence orthology

Genes annotated directly (1):
- Ssbp3 (single stranded DNA binding protein 3): involved in, ISO
